Organism: Homo sapiens
Source: Harmonizome dataset CTD Gene-Chemical Interactions
Set type: chemical
Association: gene-chemical associations by manual literature curation
Measurement: association by literature curation

Genes (402):
ABAT, ABCB1, ABCC1, ABCC2, ABCC3, ABCC4, ABCC5, ABCG2, ABHD14B, ACAA2, ACADL, ACADM, ACAT1, ACLY, ACOX1, ACSL1, ACTB, ACTG1, ACTR3, ADGRE1, ADK, AFP, AHCY, AIFM1, AK4,
ALAD, ALB, ALDH1L1, ALDH2, ALDH4A1, ALDH7A1, ALDOA, ALDOB, AMIGO2, ANXA7, APOA1, APOE, APOH, ARG1, ARIH2, ASS1, ATF6, ATG5, ATP5F1A, ATP5F1B, ATP5F1C, ATP5F1D, ATP5F1E, ATP5PD, ATP5PF,
ATP5PO, AURKB, B2M, BAK1, BAX, BCKDHA, BCL2, BCL2L1, BDH1, BDNF, BHMT2, BID, BIRC5, C3, C4A, CA2, CAP2, CAPN8, CAPNS1, CASP1, CASP12, CASP3, CASP7, CASP8, CASP9,
CAST, CAT, CAV1, CBS, CCL2, CCL3, CCL5, CCL7, CCNB1, CCND1, CCR2, CCR5, CD44, CD68, CDK4, CDKN1A, CHEK1, CKB, CORO1A, CORO1B, COX17, COX6A1, COX6B1, COX8A, COXFA4,
CPS1, CRK, CRP, CSNK2A1, CTH, CTNNB1, CTSB, CTSD, CTTN, CXCL1, CXCL10, CXCL2, CXCL8, CXCR2, CXCR3, CYCS, CYP1A1, CYP1A2, CYP2E1, CYP3A4, DDIT3, DES, DFFA, DHDH, DIABLO,
DLD, DNASE1L3, DPP4, DPYSL2, ECH1, EDN1, EEF2, EGF, EGFR, EIF2S1, EIF3F, EIF5A, ENDOG, ENO1, ESR1, ETFDH, F2, F2R, F3, F8, FABP5, FAH, FAS, FBP1, FETUB,
FGB, FGG, FLT1, FLT4, FMO3, FOS, FOSL1, FTCD, G6PD, GAPDH, GC, GCLC, GCLM, GDA, GHR, GHRHR, GJB1, GK, GLUD1, GNB1, GNMT, GOT2, GPD1, GPT, GPT2,
GPX1, GSK3B, GSN, GSR, GSS, GSTM1, GSTP1, GSTT1, GSTZ1, GUSB, H6PD, HAAO, HADH, HAL, HAVCR1, HEBP1, HELLS, HGF, HIF1A, HJV, HMGB1, HMGCS2, HMOX1, HNRNPAB, HP,
HPD, HPX, HRAS, HSPA1A, HSPA9, HSPB1, HSPD1, HSPE1, HTR2A, IDE, IDI1, IFNG, IL10, IL11, IL13, IL18, IL1A, IL1B, IL1R1, IL22, IL4, IL6, INCENP, INHBA, INMT,
IVD, JUN, KDR, KEAP1, KIF6, KIT, KNG1, KRT1, KRT18, KRT8, KRT86, LAP3, LBP, LDHA, LDLR, LGALS3, LTA4H, LY86, MAP2K4, MAP3K5, MAPK1, MAPK3, MAPK8, MAPK9, MAT1A,
MCM3, MCM7, MDH1, MDM2, ME1, MGST1, MKI67, MMP9, MPO, MST1R, MTHFD1, NAT1, NCOA6, NDRG2, NDUFA6, NDUFA8, NDUFA9, NDUFV3, NFE2L2, NFKB1, NGF, NGFR, NOS2, NOS3, NQO1,
NR1I2, NR1I3, NSFL1C, NTRK1, NUCLEOLIN, ORM1, OTC, OTX1, PAH, PARP1, PC, PCCA, PCNA, PDIA3, PDIA4, PECAM1, PEPD, PGAM1, PIK3R5, PLAT, PLG, PLIN2, PLIN3, PNP, POMC,
PON1, POR, POTEE, POU1F1, PPA1, PPARA, PPP2CA, PRDX1, PRDX3, PRDX6, PRKCE, PSMA1, PSMA3, PSMA4, PSMA5, PSMB7, PSMC2, PTGS1, PTGS2, PZP, RAD51AP1, RASL12, RBBP4, RBP1, RBP4,
RELA, REN, RGN, RIPK1, RIPK3, RNF2, RNF20, RPS27A, RPSA, RXRA, S100A9, S100P, SDHA, SEPTIN14, SERPINA1, SERPINC1, SERPINE1, SLC13A1, SLC22A11, SLC22A6, SLC22A7, SLC22A9, SLC25A4, SLC25A5, SLC6A4,
SMAD1, SMAD5, SMAD9, SOD1, SOD2, SORD, SPIN2A, SPP1, SPTAN1, STAT1, STAT3, STMN1, STRAP, SULT1E1, SULT2A1, SUOX, TAC1, TALDO1, TF, TFRC, THBD, THPO, TIMP1, TK1, TLR9,
TNF, TNFRSF1A, TP53, TPI1, TTR, TUBA1C, TXNRD1, TXNRD2, UBB, UBC, UGT1A1, UGT1A10, UGT1A3, UGT1A6, UGT1A7, UGT1A8, UGT1A9, UQCRC1, UQCRC2, UQCRH, UROC1, UROD, VCP, VDAC1, VEGFA,
VSNL1, VWF

Gene set: Acetaminophen
Link: http://ctdbase.org/detail.go?type=chem&acc=D000082
